# positive regulation of cardiac epithelial to mesenchymal transition

Organism: Macaca mulatta
Source: Gene Ontology annotations
Aspect: biological process
Evidence codes: IEA electronic annotation

Any process that starts or increases the rate, frequency or extent of cardiac epithelial to mesenchymal transition, a transition where a cardiac epithelial cell loses apical/basolateral polarity, severs intercellular adhesive junctions, degrades basement membrane components and becomes a migratory mesenchymal cell.

Genes annotated directly (3):
- ACVR1 (activin A receptor type 1): involved in, IEA
- EMP2 (epithelial membrane protein 2): involved in, IEA
- TGFB2 (transforming growth factor beta 2): involved in, IEA

Further genes annotated to more specific terms (3):
ENG, TGFBR1, TGFBR2

Identifier: GO:0062043
Parent terms: is a positive regulation of epithelial to mesenchymal transition; is a regulation of cardiac epithelial to mesenchymal transition
Regulates: positively regulates cardiac epithelial to mesenchymal transition
Child terms with annotated genes: positive regulation of epithelial to mesenchymal transition involved in endocardial cushion formation (4)
